autosomal dominant Kenny-Caffey syndrome
Homo sapiens, GenCC gene-disease validity submissions

Identifier: MONDO:0007478

Genes (1):
- FAM111A (FAM111 trypsin like peptidase A): strong (autosomal dominant, Labcorp Genetics (formerly Invitae)) PMID:23684011 PMID:23996431; moderate (autosomal dominant, Laboratory for Molecular Medicine); supportive (autosomal dominant, Orphanet) PMID:23684011; definitive (autosomal dominant, G2P) PMID:23684011; 1 more
